Gene set: ChIP_SOX2_18358816
Species: Homo sapiens
Database: Harmonizome dataset ESCAPE Omics Signatures of Genes and Proteins for Stem Cells
Study: PMID:18358816
Set type: PubMedID
Association: gene-PubMedID associations by PubMedID of publication reporting gene signature
Measurement: association by data aggregation

Genes (742):
HNRNPDL MACROH2A2 FOXRED2 SPRED2 SMARCAL1 A2M ENO1 NABP1 ZNF799 FGF4 OLFML2A TBC1D9 DMTF1 NOLC1 ATP1B1 PPHLN1 MUC1 IVD MPND EPHB3 HOXB1 PLA2G15 NKIRAS2 SORBS1 GATD1
THBS2 CABLES2 PDZD7 ZDHHC14 NTN1 VAT1 CTNNB1 BBS5 ZNF704 LEFTY2 TCF7 SPATS1 THAP2 CASQ2 PRPS1 LRRC15 H1-5 YTHDF1 ENC1 TFPI SAMM50 TRIB3 ABCG1 NRSN1 FEM1A
CALB2 B4GALT6 SEMA6C SOX2 PCDH8 ZNF616 CFAP100 AGTRAP G2E3 LIPH NHLH1 AFF4 LPAR6 NBR1 NEUROG1 PAQR8 ADIPOR2 ZNF689 CCL1 MYBL2 CCKAR RPL31 TAGLN3 LURAP1L HOPX
SALL4 ARNT DARS2 SLC7A3 VAV2 CD38 TCEA1 DPF3 MLLT11 PTF1A ABCB6 MAGEH1 ZBTB35 LMBRD2 ISLR2 BRK1 COL4A2 GFRA1 NIF3L1 IL17RD HMMR PLIN3 DPYSL4 FOS PER2
TCL1A HOXB13 SLC25A27 SIRPA TFAP2A AFAP1 TMEM60 CPSF4L SP3 JUP ZNF148 UBA3 MMACHC UBB OTOP1 ARHGAP28 PTGFRN NQO1 IMPACT RYBP ETV5 SLC3A2 SUSD6 VIM ZSCAN10
FBXO15 WRAP53 NFATC3 MAPK4 GRAP2 DNAI7 EIF1 CNOT10 CBX3 SUSD2 TMEM131 LYRM1 LRPAP1 ZIC5 PPM1B PTGES2 DNAJC8 STAT5A BCL2A1 USP5 ZBTB40 AOX1 SYPL2 SLC46A3 BTF3L4
SHF DIDO1 ZNF263 FBXO27 ATG14 NOTCH4 OLIG3 NUFIP2 ANKRD52 CENPL AP2M1 JAG1 EDN2 TCEA3 RIC8B WNT8A PLEKHA7 PRIM2 HMGCR CXCL12 NDUFB3 MRPL37 ITGA1 CDCA3 SRMS
CCDC150 ASXL1 SPINK1 PRCC CAMK2N1 TRIM34 SHROOM3 TACC2 DPPA3 PLLP BAIAP2 LY6E FOXB1 RAF1 TUBB2B WASHC3 LMO4 EPHX2 PDLIM1 PDE8A SEZ6 TRIM25 IP6K1 CACNA2D1 SDHB
TLR3 MATCAP1 SLC38A2 ZFC3H1 VPS72 NTRK2 ZIC2 SCD5 MACO1 RHOF MSLN ARHGAP12 ANKRD10 SKA2 PPP1R15B PHACTR1 KLHL21 PCDHGA1 RAB4B FAM162A SPRY4 DST DALRD3 TRMT61A SHKBP1
STAG1 FLRT3 MRAS ANXA11 MESD TIAM1 PARP6 ARL2 ETV1 MME PSEN2 RAB34 RBM4B PGAP6 OTUD7B TEX264 RAX UCK2 SLC15A1 THNSL2 RGS16 RFX4 TP53INP1 GPRC5A RPP40
RPL23A SLC27A2 LRRC40 KLHL5 TRIM8 ATF7IP RLIM HIRA EHD1 TMEM218 CKAP2L TXNDC12 IGFBP2 REST MYCN GADD45G SLIT2 HNRNPL MPIG6B NINJ1 CBX7 TLNRD1 MAP10 BLVRA SMAD6
PCDHGA10 UBALD2 FUBP3 SFRP1 NXPH3 CHML SPIC ITGB3BP PDE6A FOXD3 TAF15 GSX2 CDK5R2 CYB5R5 DNAJB1 CITED2 CST3 HNRNPU SLC39A14 IL10 NDC1 SCRT1 ERICH3 CCDC60 HEXB
NT5C2 TMEM40 EPHA4 SULF2 MYBPH ZW10 RPRM WSB1 CAMK1G ANP32A ZFP57 PSMB3 TJP2 HS6ST2 TECTA KCNN2 DYNLL1 LPP TFCP2L1 OGT KIF18A CALCOCO2 CNPPD1 STMN2 ARMCX1
BGLAP CCR6 EMC8 STK36 SEMA4G TM7SF2 UNK IRAK3 H3-3B MRPL40 FN1 ZSWIM4 PDPK1 GSTM2 NUP35 RBBP7 OLIG2 TBXAS1 FANCD2OS ID1 SLC6A1 CRIPTO GPA33 ARHGAP45 SLC68A1
C9orf152 FLCN USP48 EDN1 SIX2 BRCA1 GRSF1 LRRC2 SAMTOR ENAH ETFRF1 SPARCL1 CFC1 EPC2 DAB1 PHTF2 ST8SIA1 FAM161A TSPAN9 RGS20 CDKN1B TMOD3 NANOG ABCD4 RCN1
CMTM1 MOB4 CKB BRWD1 HEXIM2 ACOT1 UPP1 RCAN1 INSM1 NR0B1 MPZL1 MNT CARD19 ZNF146 PCYOX1L KLF2 CRISPLD2 INAVA OSR2 TBC1D13 DPYS CCDC28A REN NKAIN4 H2AC25
CCP110 GAD2 GID8 MLLT6 TMEM253 SKIDA1 TXLNG PTMA LAMA1 TENM4 SPRY2 RHOB ECHDC2 LEFTY1 KIFC3 NKX2-2 LRRTM3 STK40 COQ5 RMND5B ARC CDK5RAP1 TBXT PIP5K1B DKK3
PPIL3 FRS2 MTSS1 MOBP CLDN6 OTX2 PLPP3 SPARC FASN SERINC5 TICRR UBL3 SESN3 XPO1 PDIA5 CLPB APOBEC1 HIP1R UHRF2 SLCO5A1 TSPAN15 PNRC2 LY75 PAX9 IL6ST
PEF1 NUMA1 H3C11 PKIA GPR19 LRRC34 ABCG2 SLC16A6 HSPA9 PRIMPOL DDX56 RND2 SLC25A40 GGA2 MBTPS2 ZSWIM1 SOCS3 SRC FUNDC1 ANKLE2 GBX2 TNFRSF12A STMN1 RNF10 SESN2
LY6G6C ANKMY2 APOA2 CDH24 PPDPF KIT RDX ANKRD6 NID2 DDAH1 TRIM36 GSC FAM91A1 ETV4 ACP6 PMPCB SOX13 ZNF48 EPHX3 HSP90AB1 SLC20A1 BMF BRF1 TMEFF1 CBX1
CASP3 ESRP1 SMG7 RHBDD2 SFTPD JAK3 ETAA1 GSTA4 FBXL19 PRMT8 ZCRB1 GJA1 SLC26A9 CD24 CPT1A ZSCAN2 EEF2K KLF9 SPP1 PBXIP1 RNF182 HDAC4 FNDC11 TSSK3 PDGFA
C18ORF21 CERKL PLEKHA1 UFM1 GPC4 PORCN H2BC26 BSDC1 RNF25 RBBP5 NUMBL PBK HESX1 BMP4 SLC25A1 SNX10 TBX20 TUBB3 MSC CMKLR2 RELL1 CYP39A1 NRARP TWSG1 EVX1
PIN4 MCTS1 HS3ST3B1 SCARB2 UGDH MSX2 NDUFAF3 NFE2L2 PDCL3 TPD52 RIF1 HK3 PAX6 SRRM4 SERTAD2 PLXDC1 KLHL2 MLLT10 LAPTM4A RTN3 BTN2A2 HSDL2 IFITM1 SLC25A51 GALR2
VTA1 H2AX ACKR3 EYA1 UNC13A ZNF184 RPS10 DENND2C SULF1 YWHAG H2BC17 DYRK3 RHOA PDPN VDAC1 GTF2I H2AC11 CHD9 ARL6IP5 PDE12 DUS1L ZFP36L1 ABCC5 MTUS1 SLC6A15
IFFO2 PRR11 CCDC38 XRN2 TFAP2C MAN1A1 KYAT3 IST1 TPM4 PCDHGB7 TP53BP1 CCN2 DKK1 TOMM40L EEIG1 FABP1 STAP2 SRSF7 TMED4 POU5F1 ELMO1 KYAT1 ZNF280C NFKBIA PLSCR1
KAT7 ABHD11 MCL1 VEGFC RAB20 PHF11 RNASE4 CIPC CDX4 ZC3HAV1 REEP3 CPNE2 ZNF205 IFITM2 CSRP1 GNA14 SMS LNPEP MAX ADAM19 PDGFC TMEM177 RARG ARSA ALPL
ZNF428 HNRNPA2B1 SDCCAG8 MAP1B GJB3 AKAP19 EBF3 ADPGK MTCL3 MIX23 DBF4 HCK CACYBP TIGAR ONECUT1 LDHB PAX7 ZNF585A COPS4 NOTCH1 MTMR12 DUSP1 GDF3 DLL4 NEFL
SLC25A36 VWA3A ADIPOR1 FEM1C PHOSPHO2 PKN2 SFXN1 TBL1XR1 METTL15 SCGB3A1 ROR1 HS6ST1 GNA13 AMOTL2 JARID2 RPL37A MRPS23 LRRN2 PIPOX CDX1 ANKRD37 SPRED1 PHC1 TNPO1 DLL1
FGFR2 CCN1 TBX3 ATP5IF1 DCUN1D3 MTF2 WASF3 PCCB PPIL2 APOC1 LRIG3 ZCCHC18 NRP2 THOC6 DNAH14 SOCS7 SLC26A2 SLC9A2 CRIP2 ADCY4 ENPP3 NR2C2AP PTCH1 STK38 VANGL2
LDLRAD4 ZWINT IDUA RIPK3 NODAL NCK2 SLC13A2 TMBIM4 COBL RBM14 ITPK1 MZF1 HHIP CA3 TIAL1 MSH6 ZFP64
